# sodium:potassium-exchanging ATPase activity

Organism: Homo sapiens
Source: miEAA, miRPathDB GO Molecular function mature

microRNAs (2):
- hsa-miR-3160-5p
- hsa-miR-100-5p
